ipivivint
Homo sapiens, Probes & Drugs

Targets (5):
- APC (APC regulator of Wnt signaling pathway): biochemical pActivity 7.89
- CLK2 (CDC like kinase 2): biochemical pActivity 9.0
- CLK3 (CDC like kinase 3): biochemical pActivity 8.15
- CTNNBIP1 (catenin beta interacting protein 1): biochemical pActivity 6.36
- DYRK1A (dual specificity tyrosine phosphorylation regulated kinase 1A): biochemical pActivity 8.3
